Set: Pyelonephritis
Species: Homo sapiens
Database: Harmonizome dataset CTD Gene-Disease Associations
Link: http://ctdbase.org/detail.go?type=disease&acc=MESH:D011704
Set type: disease
Association: gene-disease associations by manual literature curation
Measurement: association by literature curation

Genes (8):
PIM1, IL1B, TNF, TGFB1, MMP13, MMP3, IL1A, IL6
